autolysosome membrane
Canis lupus familiaris, Gene Ontology annotations

A lipid bilayer that surrounds an autolysosome, a single-membrane-bounded vesicle in which endogenous cellular material is degraded.

Identifier: GO:0120281
Parent terms: is a lysosomal membrane; part of autolysosome
Aspect: cellular component
Evidence codes: IEA electronic annotation

Genes annotated directly: located in, IEA (5):
PLEKHM1 RAB30 RAB39A RAB39B STX17
